GO term: negative regulation of nuclear-transcribed mRNA catabolic process, deadenylation-dependent decay
Species: Rattus norvegicus
Database: Gene Ontology annotations
Description: Any process that stops, prevents or reduces the frequency, rate or extent of nuclear-transcribed mRNA catabolic process, deadenylation-dependent decay.
Identifier: GO:1900152
Synonyms: down regulation of deadenylation-dependent mRNA decay; down regulation of mRNA breakdown, deadenylation-dependent decay; down regulation of mRNA catabolic process, deadenylation-dependent; down regulation of mRNA catabolic process, deadenylylation-dependent; down regulation of mRNA catabolism, deadenylation-dependent; down regulation of mRNA catabolism, deadenylylation-dependent
Parent terms: is a regulation of nuclear-transcribed mRNA catabolic process, deadenylation-dependent decay; is a negative regulation of mRNA catabolic process
Regulates: negatively regulates nuclear-transcribed mRNA catabolic process, deadenylation-dependent decay
Child terms with annotated genes: negative regulation of nuclear-transcribed mRNA poly(A) tail shortening (3)
Aspect: biological process
Evidence codes: IEA electronic annotation; ISO sequence orthology

Genes annotated directly: involved in, IEA; ISO (4):
Hnrnpd, Dhx9, Paip1, Igf2bp1

Genes annotated directly: involved in, ISO (5):
- Pabpc1 (poly(A) binding protein, cytoplasmic 1)
- Ybx1 (Y box binding protein 1)
- Hnrnpu (heterogeneous nuclear ribonucleoprotein U)
- Csde1 (cold shock domain containing E1)
- Syncrip (synaptotagmin binding, cytoplasmic RNA interacting protein)

Further genes annotated to more specific terms (3):
Tent4a, Tent4b, Tob1
